# acromicric dysplasia

Organism: Caenorhabditis elegans
Source: Alliance of Genome Resources disease annotations
Evidence codes: IEA electronic annotation

An osteochondrodysplasia characterized by autosomal dominant inheritance of severe short stature, short hands and feet, joint limitations, mild facial anomalies, skin thickening, and bone abnormalities including delayed bone age, cone-shaped epiphyses, shortened long tubular bones, and ovoid vertebral bodies that has material basis in heterozygous mutation in FBN1 on 15q21.1.

Associated genes (1):
- mua-3 (Transmembrane cell adhesion receptor mua-3): implicated via orthology, IEA based on FBN1 (Hsa)

Identifier: DOID:0111243
Synonyms: ACMICD; acromicric skeletal dysplasia; geleophysic dwarfism
Parent terms: is a osteochondrodysplasia; is a Congenital Limb Deformities
Child terms with annotated genes: geleophysic dysplasia (1)
